# oxidoreductase activity, acting on the CH-CH group of donors, NAD or NADP as acceptor (GO:0016628)

Organism: Saccharomyces cerevisiae
Source: YeastEnrichr library GO Molecular Function 2018
Set type: genes annotated to a Gene Ontology molecular function

Genes (10):
ERG24, ERG4, ETR1, FAS1, FRD1, MET8, OSM1, SPS19, TYR1, ZTA1
